Organism: Caenorhabditis elegans
Source: Gene Ontology annotations
Aspect: biological process
Evidence codes: IGI genetic interaction; IMP mutant phenotype

Genes annotated directly (3):
- gst-1 (Glutathione S-transferase P): involved in, IGI with jnk-1 (happens during cellular response to manganese ion) PMID:23721876
- skn-1 (BZIP domain-containing protein;Protein skinhead-1): involved in, IMP (happens during cellular response to manganese ion) PMID:23721876
- wdr-23 (DDB1- and CUL4-associated factor 11 homolog): involved in, IGI with gst-1 (happens during cellular response to manganese ion) PMID:23721876

Further genes annotated to more specific terms (56):
- gpx-1 (Glutathione peroxidase 1)
- skpo-2 (peroxidase)
- sod-4 (Extracellular superoxide dismutase;Superoxide dismutase)
- gst-44 (Glutathione S-transferase omega)
- gstk-2 (Glutathione s-transferase kappa 2)
- R08F11.7 (Peroxidase)
- sod-5 (Superoxide dismutase)
- selt-1.1 (Thioredoxin reductase-like selenoprotein T homolog selt-1.1)
- T06D8.10 (Peroxidase)
- gpx-7 (Glutathione peroxidase)
- pxn-2 (Peroxidasin homolog pxn-2)
- T07E3.3 (DSBA-like thioredoxin domain-containing protein)
- prdx-6 (Thioredoxin domain-containing protein)
- gpx-3 (Glutathione peroxidase 3)
- gsto-2 (putative glutathione transferase omega-2)
- gsto-1 (Glutathione transferase omega-1)
- C46A5.4 (Peroxidase)
- prdx-3 (putative peroxiredoxin prdx-3)
- gpx-5 (Glutathione peroxidase)
- gst-20 (glutathione transferase)
- gpx-4 (Glutathione peroxidase)
- skpo-3 (peroxidase)
- gst-6 (putative glutathione S-transferase 6)
- selt-1.2 (Thioredoxin reductase-like selenoprotein T homolog selt-1.2)
- dld-1 (Dihydrolipoyl dehydrogenase, mitochondrial)
- sod-1 (Superoxide dismutase)
- Y48G10A.1 (S-formylglutathione hydrolase)
- adh-5 (Alcohol dehydrogenase class-3)
- mlt-7 (Peroxidase mlt-7 light chain)
- trxr-2 (putative glutathione reductase 2)
- trxr-1 (Thioredoxin reductase 1;thioredoxin-disulfide reductase)
- gstk-1 (Glutathione S-transferase kappa 1)
- R53.5 (Peroxiredoxin-like 2A)
- Y17G7B.3 (hydroxyacylglutathione hydrolase)
- pcs-1 (Glutathione gamma-glutamylcysteinyltransferase)
- gpx-2 (Glutathione peroxidase;Glutathione peroxidase 2)
- pxn-1 (Peroxidasin homolog pxn-1)
- sod-3 (Superoxide dismutase)
- ctl-2 (Peroxisomal catalase 1)
- hmt-1 (Heavy metal tolerance factor 1)
- gsr-1 (Glutathione reductase, mitochondrial)
- gst-36 (putative glutathione S-transferase gst-36)
- djr-1.1 (Glutathione-independent glyoxalase DJR-1.1)
- gsto-3 (GST N-terminal domain-containing protein;Glutathione-dependent dehydroascorbate reductase)
- hpx-2 (Heme peroxidase 2 light chain)
- ctl-1 (Catalase-2)
- C02D5.4 (Glutathione S-transferase omega)
- bli-3 (Dual oxidase 1)
- prdx-2 (Peroxiredoxin prdx-2)
- sod-2 (Superoxide dismutase)
- ctl-3 (Catalase)
- skpo-1 (Peroxidase skpo-1)
- djr-1.2 (Glutathione-independent glyoxalase DJR-1.2)
- duox-2 (NAD(P)H oxidase (H2O2-forming))
- K10B4.1 (Peroxidase)
- gpx-6 (Glutathione peroxidase)

GO term: cellular detoxification
Any process carried out at the cellular level that reduces or removes the toxicity of a toxic substance. These may include transport of the toxic substance away from sensitive areas and to compartments or complexes whose purpose is sequestration of the toxic substance.
Identifier: GO:1990748
Parent terms: is a cellular process; is a detoxification; part of cellular response to toxic substance
Child terms with annotated genes: cellular oxidant detoxification (49); cellular detoxification of aldehyde (5); cellular detoxification of metal ion (2)
